Organism: Homo sapiens
Source: Enrichr library GWAS Catalog 2025
Set type: genes mapped to variants associated with a trait
Resource: https://www.ebi.ac.uk/gwas

Genes (9):
EFEMP1, HOXA1, HOXA2, HOXA3, HOXA4, HOXA5, HOXA6, KCNH8, SKAP2

Set: CHRONIC VENOUS DISEASE
